Compound: prednisolone
Species: Homo sapiens
Database: DSigDB
Evidence: approved drug, ChEMBL activity

Targets (1):
- NFE2L2 (NFE2 like bZIP transcription factor 2): Potency 58.0 nM
